# PMC11273248__F2

Organism: Homo sapiens
Source: Harmonizome dataset PFOCR Pathway Figure Associations 2024
Set type: pathway
Association: protein-pathway associations extracted from figures in published literature
Measurement: association by literature curation

Flavonoid compounds exerting protective effects on SAH (Pathway Figure Optical Character Recognition, )

Genes (7):
CASP1, KLF2, BAX, NQO1, SIRT1, CASP3, NLRP3

Study: PMC11273248
Link: https://pfocr.wikipathways.org/figures/PMC11273248__F2.html
